GO term: signaling receptor binding
Species: Drosophila melanogaster
Database: Gene Ontology annotations
Description: Binding to one or more specific sites on a receptor molecule, a macromolecule that undergoes combination with a hormone, neurotransmitter, drug or intracellular messenger to initiate a change in cell function.
Identifier: GO:0005102
Parent terms: is a protein binding
Child terms with annotated genes: G protein-coupled receptor binding (52); Notch binding (17); patched binding (5); sevenless binding (4); Toll binding (8); torso binding (3); cytokine receptor binding (13); insulin receptor binding (14); insulin-like growth factor receptor binding (1); integrin binding (13); semaphorin receptor binding (9); receptor tyrosine kinase binding (11); acetylcholine receptor binding (1); receptor serine/threonine kinase binding (4); glutamate receptor binding (2); Toll-like receptor binding (1); neurexin family protein binding (7); MHC protein binding (1); ephrin receptor binding (1); Roundabout binding (3); GABA receptor binding (3); hormone receptor binding (2); lipoprotein particle receptor binding (3); growth factor receptor binding (26); neuroligin family protein binding (1)
Aspect: molecular function
Evidence codes: IBA biological aspect of ancestor; IDA direct assay; IEA electronic annotation; IPI physical interaction; ISS sequence or structural similarity; NAS non-traceable author statement

Genes annotated directly (19):
- CG30423 (uncharacterized protein): enables, ISS
- Wnt5 (Wnt oncogene analog 5): enables, IPI with drl PMID:12660735; IEA; ISS
- egr (eiger): enables, IDA PMID:25874673
- CG8320 (uncharacterized protein): enables, IPI with fz PMID:38381787
- Tk (Tachykinin): enables, NAS PMID:11381038
- apolpp (apolipophorin): enables, IPI with ptc PMID:18198278
- Axn (Axin): enables, IPI with arr PMID:27138857
- usp (ultraspiracle): enables, IPI with EcR PMID:22628309; IPI with Hr38 PMID:22628309
- Mip (Myoinhibiting peptide precursor): enables, IDA PMID:11181081
- Hr38 (Hormone receptor-like in 38): enables, IPI with EcR PMID:22628309
- EcR (Ecdysone receptor): enables, IPI with Hr38 PMID:22628309
- AstA (Allatostatin A): enables, NAS PMID:10891383
- Grip (Glutamate receptor interacting protein): enables, IPI with fz2 PMID:16682643
- trr (trithorax-related): enables, IPI with EcR PMID:14603321; IPI with usp PMID:14603321
- Lam (Lamin): enables, IPI with LBR PMID:15054108
- pirk (poor Imd response upon knock-in): enables, IPI with PGRP-LE PMID:18688280; IPI with PGRP-LC PMID:18688280
- Pdf (Pigment-dispersing factor): enables, IPI with Pdfr PMID:16242407
- Src64B (Src oncogene at 64B): enables, IPI with drl PMID:23979591; IBA
- PGRP-LF (Peptidoglycan recognition protein LF): enables, IPI with PGRP-LC PMID:21372849

Genes annotated directly: enables, IEA (6):
CG5504, LanA, olf186-M, sli, wg, wntD

Genes annotated directly: enables, IBA (11):
Ten-m, slow, Ten-a, vn, CG5742, Src42A, trk, shf, Ilk, Ptth, CASK

Genes annotated directly: enables, IEA; ISS (4):
- Wnt10 (Wnt oncogene analog 10)
- Wnt2 (Wnt oncogene analog 2)
- Wnt4 (Wnt oncogene analog 4)
- Wnt6 (Wnt oncogene analog 6)

Further genes annotated to more specific terms (173):
Akap200 Akh aos Apoltp Arr1 Arr2 Atg8a Atg8b ATP6AP2 BBS1 bnl boss btsz Burs C901 Capa Cbl Ccn Cdc37 CG10359 CG10365 CG11807 CG13398 CG17211 CG17349
CG17760 CG1889 CG1909 CG30054 CG30281 CG32683 CG4080 CG8507 CG8642 chico cnk comm cos crb Crk Crz csw cta cv-2 Dab Dad Delta Dh31 Dh44 dock
dpp drk dsh Dsk Dup99B dx ed Egfrap Elp6 Ephrin ETH Fadd Fit1 Fit2 Fkbp12 FMRFa fog fu Galphaq gbb GLaz Gpa2 Gprk1 grk Gyc76C
hh homer hop Hsp83 Idgf1 Idgf2 Idgf3 Idgf4 Idgf5 Idgf6 ihog Ilp1 Ilp2 Ilp3 Ilp4 Ilp5 Ilp6 Ilp7 Ilp8 Itgbn Kap-alpha3 kek1 kek4 Krn krz
Lar Lnk Mer Ms Myd88 myo mys Nedd4 Nle Nlg1 Nlg2 Nlg3 Nlg4 NPF Nrx-1 NT1 numb O-fut1 orion otk pbl Pburs Pgant35A plx Proc
Prosap ptc Pvf1 Pvf2 Pvf3 PVRAP pyr Ret rhea RhoGAPp190 RhoGEF2 sas Sema1a Sema1b Sema2a Sema2b Sema5c Ser Shc SIFa smo sNPF Socs36E SP spdo
spi Spn spri spz spz3 spz4 spz5 spz6 Stat92E stumps Su(dx) sun Tehao ths Tig Toll-6 Traf6 tsl uif Vang vap wake wry
